Compound: PD121044
Species: Homo sapiens
Database: Probes & Drugs

Targets (8):
- CA1 (carbonic anhydrase 1): biochemical pActivity 6.12
- CA12 (carbonic anhydrase 12): biochemical pActivity 7.98
- CA2 (carbonic anhydrase 2): biochemical pActivity 7.69
- CA4 (carbonic anhydrase 4): biochemical pActivity 6.8
- CA5A (carbonic anhydrase 5A): biochemical pActivity 7.34
- CA5B (carbonic anhydrase 5B): biochemical pActivity 7.27
- CA7 (carbonic anhydrase 7): biochemical pActivity 8.08
- CA9 (carbonic anhydrase 9): biochemical pActivity 7.75
